Organism: Homo sapiens
Source: ChEA3 tissue library, innate immunity
Content: genes co-expressed with the factor in samples of this tissue

Co-expressed genes (300):
RP11-415I12.2, MNX1, PBK, PRAC2, SIGLEC29P, SIGLEC28P, ONECUT2, SF3B3, CCDC68, NKD2, HEATR1, TRDJ3, ERLEC1P1, SHCBP1, IFITM5, HOXB4, CYB5B, RPL12P10, AC005682.6, ATAD2, NUP205, KPNA2, KIF2C, ASPM, GINS1,
SNX18P7, CDC25A, NUF2, CDCA2, RP11-551L14.8, CCT3, HSP90AB1, CIP2A, TRDC, AURKA, GLT1D1, TOP2A, CSE1L, UTP20, RUMY3, TIMELESS, NCAPG2, DUSP5P1, AHCTF1, KIF14, CEP55, STIL, RP11-325P15.1, VARS1, GAS2,
WNT10B, RP11-599J14.2, KARS1, SLFN13, TTK, CCT5, TCL1B, BRIX1, GTSF1, LCT, NUP153, KIF11, RFWD3, EPRS1, NCAPG, NLRP6, MCM4, TCL1A, TRDJ4, TMPO, RP11-520B13.8, BAIAP2L1, BAZ1B, DTL, SRPK1,
BUB1, XK, AKAP8P1, ZNF705EP, RAD54L, XRN2, DLX1, URB2, CCT2, ORC1, NUP160, DHX9, CENPN, CTPS1, SPAG5, SKA3, UTP4, HMMR, IGLJ1, RUMY4, CDC6, RP11-22B23.2, PUS7, CENPF, KCNS3,
DLGAP5, XPO5, RP11-540B6.3, PARPBP, PDLIM1, RP11-603J24.9, POLQ, POP1, WDR3, MELK, C12orf75, PRR11, KNL1, GMNN, TPX2, TRDJ2, ANLN, MYBPH, MBL1P, SIX1, RAN, TFDP1, PRC1, UBE2T, MYLK,
TUBA8, NEK2, NSUN2, CCNB1, BNIP3P11, RP11-38J22.2, RP11-420C9.1, TICRR, OXCT2, USP10, AC108463.2, NOL11, RP11-326C3.4, CDCA8, MBTPS1, SIX4, TSSK5P, MND1, BRI3BP, VIRMA, BUB1B, DEPDC1, BRCA1, RUMY2, LRRC59,
PLK4, MKI67, TUBB, ABCB10, FAM220CP, ARHGAP11A, DDN, SPATA9, NUP155, RP11-551L14.7, PARP1, TAF5L, EXO1, ARHGAP42, ESPL1, PDCD11, ADAMTS18, NUSAP1, ACRV1, GEMIN5, CHAF1A, SHOX2, LBR, DKK4, CH507-236L23.2,
CH507-338C24.2, BORA, PAICS, FAM111B, UBE2C, RINT1, ILF2, ISG20L2, RP11-381E24.1, MTFR2, KHSRPP1, TIGD4, KNTC1, SMARCD1, HRC, SPATA16, PGAM5, SPDL1, MYBPC2, NCAPD3, SGO2, NAT10, NCAPD2, FANCI, MCM8,
HMGA1P8, SNX25P1, RXFP1, ZBED1P1, MCM6, PRPF19, AC006130.4, DAZL, KIFC1, RPL6, SMC2, FAM81A, CENPE, POLR3B, GCSHP5, PRKDC, MGAT3, ZNRF2P2, VN1R42P, DNA2, PPIL1, NBPF4, FOXM1, DNM1L, SLC10A5,
HSPD1, DAP3, GPATCH4, MSL3B, GOLGA8UP, E2F7, MCM10, KCNMB2, UBE3C, NELFCD, GNG13, HNRNPC, CAND1, DHX15, FARSB, CENPA, TUBA1B, SLC7A6, METAP1D, ADAR, SFMBT2, RORB, ARF3, SPDYE12, HDGF,
MCM7, CDC27, RRM1, RAD54B, NRDC, PIP5K1A, CKS2, DPY19L2P5, DKC1, KIF18A, DNAJC12, NDC1, INCENP, ERCC6L, PLK1, ZHX1, HOXB7, HPDL, TFB2M, KIF15, MYBL2, CDH17, NOM1, FANCA, BLM,
SERHL2, PGGHG, KIF20B, BAG2, GANAB, SENP1, HSPA8, CS, FEN1, ANAPC1, RACGAP1, EPB41L2, RP11-411B10.8, TPD52, ATP2A2, KPNB1, RAD21, DMRTA1, RP11-673C5.1, HOXB3, PLEKHH1, CDK1, UHRF1, MDC1, LRRIQ4

Transcription factor: TBX20 (T-box transcription factor 20)
